Disease: Plasminogen Activator Inhibitor-1 Deficiency
Species: Rattus norvegicus
Database: Rat Genome Database disease ontology annotations
Identifier: DOID:9008533
Synonyms: Hyperfibrinolysis Due To Pai1 Deficiency; SERPINE1-RELATED CONDITION
Parent terms: is a hemorrhagic disease
Evidence codes: ISO sequence orthology

Genes annotated directly (1):
- Serpine1 (serpin family E member 1): ISO from CTD; ISO from OMIM; ISO from ClinVar PMID:12856128
